Organism: Sus scrofa
Source: miEAA, miRBase Seed family mature

microRNAs (1):
- ssc-miR-10387

microRNA set: UGAUAGA
